quinidine TTD 00010458
Homo sapiens, Enrichr library DSigDB

Set type: genes related to a drug: targets, kinase assay hits, perturbation signatures and literature links
Resource: http://tanlab.ucdenver.edu/DSigDB/DSigDBv1.0/

Genes (13):
AHR, THRB, CYP2D6, SCN5A, NR1I2, TDP1, ESR1, ATXN2, CYP2C9, CYP1A2, CYP3A4, KCNH2, CYP2C19
